# ZSCAN9 (zinc finger and SCAN domain containing 9)

Organism: Homo sapiens
Source: ChEA3 tissue library, skin
Content: genes co-expressed with the factor in samples of this tissue

Co-expressed genes (300):
DRC10, NIF3L1, RP11-55J15.2, RP11-708J19.3, GRPEL1, RP11-288C17.3, RP11-307I2.1, BECN2, CH17-64J14.6, MORF4L1P6, CAMK1G, CLP1, ATP6V0E1P2, CYP26C1, FASTKD5, RP11-697E2.6, CTD-2235C13.1, MLX, FKBPL, FAM194C, RP11-560A7.1, GOT1, TPM3P4, RP13-313G19.2, RP11-589M4.2,
RP11-95J11.1, CDH12P1, CDH12P3, RP11-974F13, RP11-115N12.1, BTBD18, PJA1, ATOH7, MORF4L1P4, CTD-2138O14.1, ZC3H10, RP11-403D15.1, UFD1, MRPL24, RP11-491H9.4, SFPQP1, RP11-521C10.1, AMD1, DDX3P2, RP11-434D2.9, ZNF602P, MRPL27, AEN, SNRPCP16, H2BC20P,
NSMCE1, AL357140.1, RP11-1079J22.1, NOP10, MAD2L1BP, RP11-973N13.5, RP1-288M22.1, HSF2BP, MAGOH, RP11-451H23.1, RP11-60E8.4, PCNPP3, CCNJL, MRPL46, ZCCHC3, NECAP1, RP11-57B24.1, MRPL18, RP11-927P21.11, RP11-574K11.27, NDFIP1P1, L3MBTL2, HSPA13, CIAPIN1, AC016292.3,
U2AF1, UBE2L4, C7orf25, NDUFA9, TSSK2, TRIM6-TRIM34, NOP16, C11orf52, EXOC5P1, CTD-2315A10.2, POLR2C, ZNF420, XRN2, UTP4, SEPTIN14P12, ISG20L2, FAM24B, BORA, GPN1, TOMM5, COPZ1, RP11-85L21.5, XXBAC-BPGBPG24O18.1, ATP5PF, PPCDC,
SAA2-SAA4, INTS9, CAMP, ILF2, NDUFB9, RP11-674E16.1, NDUFC1, AC007016.3, CTNNBL1, SSX4, SSX4B, SNX11, XXBAC-BPG181B23.6, KRT18P26, RP11-15P13.1, GOSR2, CDYL2, CD160, MRPS7, LMAN2L, DBF4, HAX1, RAE1, ENOPH1, SPAG5,
LYPD6, AIMP2, AGTRAP, DCAF4, RBM4, DPF2, RP11-175I17.6, NUTF2, ACY1, ZNF281, RP1-27O5.3, NDUFB4P12, SSTR1, MFAP1, FARSB, RNF216P1, RPL6P12, KIF18A, SMIM26, RP11-365O16.1, NPB, SAA4, EDEM2, RP3-348I23.3, UBB,
UBE2V1, NDUFA5P2, RAET1G, AAAS, SPDYE3, CKS2, COX6A1, TMEM258, RP11-392A14.9, IFI27, ORMDL2, GPATCH4, ZNF839, MRGPRX3, RP11-667M19.1, MKKS, PRR13, GLB1, TIMM9, TCTA, H2BC19P, AC008746.5, LCMT1, TMEM69, MED27,
UBE2T, ERCC3, DRG1, PRDX3P1, AL590763.16, AP1M2, RPS16P8, SIRPB2, FGF5, ERVK3-1, DCPS, UQCC2, NR5A1, SEC23B, GOLT1A, TTC41P, BTBD8, FANCB, S100A11, EXOSC5, AKAP3, RP11-331N16.1, TMX2, DARS2, RPL35AP32,
EIF6, ZAR1, ADSL, NSFL1C, HMGB2, BCAP31, PRMT5, LL0XNC01-116E7.1, XPO5, NDUFA3, APOBEC3H, RPP21, DASS-161H22.6, RPLP1P13, POLR2G, SAP30BP, COA4, ROMO1, VGLL1, ECE2, DCTN5, OR7E91P, TPI1, CPSF4, KPNA2,
RP4-612C19.2, ATP6V1G2-DDX39B, SRSF7, MED7, RP11-491H9.3, NDUFA5P12, TRGV5P, FAM217A, RP11-136F16.2, SNU13, PSMB7, RP11-392O18.2, KRT8P3, KIAA1586, STYK1, UBE2L6, KNSTRN, PDE4B, ACER2, FAHD2A, CRYBA1, FBXO5, RP11-321A17.3, CCNB1, SFXN4,
SHLD1, TUBA1C, ZSCAN29, CH507-42P11.2, RP11-411B6.6, PSMC4, CCNB2, MYL12A, ANAPC10P1, POLR1C, RPSAP52, RP11-949J7.8, EMG1, SNRPD3, IFIT1B, MRPS18A, DGUOK, PSMB5, EIF4E2, GAST, ERAL1, NDUFB4, C8orf88, MRPL17, OCIAD2,
SLAMF9, TNPO3, USP18, TAF9P3, AC096579.13, LITAF, CAV3, NUDT5, LTA4H, PSENEN, ZFAND2A, PSME1, CHMP4A, DPCD, NRBF2P5, CARD17P, SNRPF, METTL8P1, AC002984.2, MT-CO2, KARS1, SUPT4H1P1, SNRPGP3, RPA2, DLX1
